Organism: Gallus gallus
Source: Gene Ontology annotations
Aspect: molecular function
Evidence codes: IBA biological aspect of ancestor; IEA electronic annotation

Genes annotated directly (2):
- ABCE1 (ATP binding cassette subfamily E member 1 (L blood group)): enables, IEA
- TMBIM6: enables, IBA

GO term: endoribonuclease inhibitor activity
Binds to and stops, prevents or reduces the activity of endoribonuclease.
Identifier: GO:0060698
Parent terms: is a ribonuclease inhibitor activity
